TRIOBP
Homo sapiens, miEAA, NPInter mature

microRNAs (25):
- hsa-miR-122-3p
- hsa-miR-1225-3p
- hsa-miR-1226-3p
- hsa-miR-1228-3p
- hsa-miR-149-3p
- hsa-miR-15a-3p
- hsa-miR-187-3p
- hsa-miR-190a-5p
- hsa-miR-190b-5p
- hsa-miR-24-2-5p
- hsa-miR-3132
- hsa-miR-3152-3p
- hsa-miR-320e
- hsa-miR-370-3p
- hsa-miR-4253
- hsa-miR-4266
- hsa-miR-4458
- hsa-miR-4500
- hsa-miR-486-3p
- hsa-miR-518e-3p
- hsa-miR-658
- hsa-miR-6893-3p
- hsa-miR-877-3p
- hsa-miR-940
- hsa-miR-98-5p
